Disease: cerebral creatine deficiency syndrome
Species: Rattus norvegicus
Database: Rat Genome Database disease ontology annotations
Description: An amino acid metabolic disorder that is characterized by mental retardation, severe speech delay, behavioral abnormalities and seizures, has material basis in mutation in the creatine transporter gene on chromosome Xq28.
Identifier: DOID:0050798
Parent terms: is a syndrome; is a amino acid metabolic disorder
Child terms with annotated genes: AGAT deficiency (1); guanidinoacetate methyltransferase deficiency (1); cerebral creatine deficiency syndrome 1 (4)
Evidence codes: ISO sequence orthology

Genes annotated directly (1):
- Gamt (guanidinoacetate N-methyltransferase): ISO from ClinVar PMID:11136556

Further genes annotated to more specific terms (5):
- Trpv4 (transient receptor potential cation channel, subfamily V, member 4)
- Gatm (glycine amidinotransferase)
- Slc6a8 (solute carrier family 6 member 8)
- Zfp92 (ZFP92 zinc finger protein)
- Syne1 (spectrin repeat containing nuclear envelope protein 1)
